regulation of toll-like receptor 3 signaling pathway
Homo sapiens, Gene Ontology annotations

Any process that modulates the frequency, rate, or extent of toll-like receptor 3 signaling pathway.

Identifier: GO:0034139
Synonyms: regulation of TLR3 signaling pathway; regulation of toll-like receptor 3 signalling pathway
Parent terms: is a regulation of cytoplasmic pattern recognition receptor signaling pathway
Regulates: regulates toll-like receptor 3 signaling pathway
Child terms with annotated genes: negative regulation of toll-like receptor 3 signaling pathway (4); positive regulation of toll-like receptor 3 signaling pathway (5)
Aspect: biological process
Evidence codes: IDA direct assay

Genes annotated directly (1):
- SRC (SRC proto-oncogene, non-receptor tyrosine kinase): involved in, IDA PMID:37158982

Further genes annotated to more specific terms (8):
- F2RL1 (F2R like trypsin receptor 1)
- PTPN22 (protein tyrosine phosphatase non-receptor type 22)
- RNF170 (ring finger protein 170)
- TIRAP (TIR domain containing adaptor protein)
- TNFAIP3 (TNF alpha induced protein 3)
- TRIM3 (tripartite motif containing 3)
- UBQLN1 (ubiquilin 1)
- WDFY1 (WD repeat and FYVE domain containing 1)
